# autosomal recessive congenital ichthyosis 13

Organism: Mus musculus
Source: Rat Genome Database disease ontology annotations
Evidence codes: IAGP association of genotype and phenotype; ISO sequence orthology

An autosomal recessive congenital ichthyosis that is characterized by abnormal skin scaling over the whole body and that has material basis in  homozygous mutation in the SDR9C7 gene on chromosome 12q13.3.

Genes annotated directly (1):
- Sdr9c7 (4short chain dehydrogenase/reductase family 9C, member 7): IAGP from MouseDO; ISO from OMIM; ISO from ClinVar PMID:25741868

Identifier: DOID:0080257
Synonyms: ARCI13; SDR9C7-RELATED CONDITION
Parent terms: is a autosomal recessive congenital ichthyosis
